# mitotic nuclear membrane organization

Organism: Nakaseomyces glabratus CBS 138
Source: Gene Ontology annotations
Aspect: biological process
Evidence codes: IEA electronic annotation

A mitotic cell cycle process which results in the assembly, arrangement, or disassembly of the nuclear inner or outer membrane during mitosis.

Genes annotated directly (1):
- CAGL0J05346g: acts upstream of or within, IEA

Further genes annotated to more specific terms (3):
CAGL0J04906g CAGL0K06325g CAGL0I06402g

Identifier: GO:0101024
Synonyms: nuclear membrane organization involved in mitotic nuclear division
Parent terms: is a nuclear membrane organization; is a mitotic cell cycle process; part of mitotic nuclear division
Child terms with annotated genes: mitotic nuclear membrane reassembly (3)
